UDP-glycosyltransferase Activity (GO:0008194)
Homo sapiens, Enrichr library GO Molecular Function 2026

Set type: genes annotated to a Gene Ontology molecular function
Resource: http://www.geneontology.org/

Genes (70):
- A4GNT (alpha-1,4-N-acetylglucosaminyltransferase)
- B3GALNT2 (beta-1,3-N-acetylgalactosaminyltransferase 2)
- B3GALT6 (beta-1,3-galactosyltransferase 6)
- B3GAT3 (beta-1,3-glucuronyltransferase 3)
- B3GLCT (beta 3-glucosyltransferase)
- B3GNT6 (UDP-GlcNAc:betaGal beta-1,3-N-acetylglucosaminyltransferase 6)
- B3GNT7 (UDP-GlcNAc:betaGal beta-1,3-N-acetylglucosaminyltransferase 7)
- B3GNT8 (UDP-GlcNAc:betaGal beta-1,3-N-acetylglucosaminyltransferase 8)
- B3GNT9 (UDP-GlcNAc:betaGal beta-1,3-N-acetylglucosaminyltransferase 9)
- B4GALNT1 (beta-1,4-N-acetyl-galactosaminyltransferase 1)
- B4GALNT2 (beta-1,4-N-acetyl-galactosaminyltransferase 2 (SID blood group))
- B4GALNT3 (beta-1,4-N-acetyl-galactosaminyltransferase 3)
- B4GALNT4 (beta-1,4-N-acetyl-galactosaminyltransferase 4)
- B4GALT1 (beta-1,4-galactosyltransferase 1)
- B4GALT4 (beta-1,4-galactosyltransferase 4)
- B4GAT1 (beta-1,4-glucuronyltransferase 1)
- CHPF (chondroitin polymerizing factor)
- CHPF2 (chondroitin polymerizing factor 2)
- CSGALNACT1 (chondroitin sulfate N-acetylgalactosaminyltransferase 1)
- CSGALNACT2 (chondroitin sulfate N-acetylgalactosaminyltransferase 2)
- EXT1 (exostosin glycosyltransferase 1)
- EXT2 (exostosin glycosyltransferase 2)
- EXTL1 (exostosin like glycosyltransferase 1)
- GCNT2 (glucosaminyl (N-acetyl) transferase 2 (I blood group))
- GCNT3 (glucosaminyl (N-acetyl) transferase 3, mucin type)
- GCNT4 (glucosaminyl (N-acetyl) transferase 4)
- GCNT7 (glucosaminyl (N-acetyl) transferase family member 7)
- GXYLT1 (glucoside xylosyltransferase 1)
- GXYLT2 (glucoside xylosyltransferase 2)
- HAS1 (hyaluronan synthase 1)
- HAS2 (hyaluronan synthase 2)
- HAS3 (hyaluronan synthase 3)
- HEXA (hexosaminidase subunit alpha)
- HEXB (hexosaminidase subunit beta)
- LARGE1 (LARGE xylosyl- and glucuronyltransferase 1)
- LARGE2 (LARGE xylosyl- and glucuronyltransferase 2)
- MGAT1 (alpha-1,3-mannosyl-glycoprotein 2-beta-N-acetylglucosaminyltransferase)
- MGAT4A (alpha-1,3-mannosyl-glycoprotein 4-beta-N-acetylglucosaminyltransferase A)
- MGAT4B (alpha-1,3-mannosyl-glycoprotein 4-beta-N-acetylglucosaminyltransferase B)
- MGAT4C (MGAT4 family member C)
- MGAT4D (MGAT4 family member D)
- OGT (O-linked N-acetylglucosamine (GlcNAc) transferase)
- PIGA (phosphatidylinositol glycan anchor biosynthesis class A)
- POGLUT1 (protein O-glucosyltransferase 1)
- POGLUT2 (protein O-glucosyltransferase 2)
- POGLUT3 (protein O-glucosyltransferase 3)
- POMGNT1 (protein O-linked mannose N-acetylglucosaminyltransferase 1 (beta 1,2-))
- POMGNT2 (protein O-linked mannose N-acetylglucosaminyltransferase 2 (beta 1,4-))
- UGT1A1 (UDP glucuronosyltransferase family 1 member A1)
- UGT1A10 (UDP glucuronosyltransferase family 1 member A10)
- UGT1A3 (UDP glucuronosyltransferase family 1 member A3)
- UGT1A4 (UDP glucuronosyltransferase family 1 member A4)
- UGT1A5 (UDP glucuronosyltransferase family 1 member A5)
- UGT1A6 (UDP glucuronosyltransferase family 1 member A6)
- UGT1A7 (UDP glucuronosyltransferase family 1 member A7)
- UGT1A8 (UDP glucuronosyltransferase family 1 member A8)
- UGT1A9 (UDP glucuronosyltransferase family 1 member A9)
- UGT2A1 (UDP glucuronosyltransferase family 2 member A1 complex locus)
- UGT2A2 (UDP glucuronosyltransferase family 2 member A2)
- UGT2A3 (UDP glucuronosyltransferase family 2 member A3)
- UGT2B10 (UDP glucuronosyltransferase family 2 member B10)
- UGT2B11 (UDP glucuronosyltransferase family 2 member B11)
- UGT2B15 (UDP glucuronosyltransferase family 2 member B15)
- UGT2B17 (UDP glucuronosyltransferase family 2 member B17)
- UGT2B28 (UDP glucuronosyltransferase family 2 member B28)
- UGT2B4 (UDP glucuronosyltransferase family 2 member B4)
- UGT2B7 (UDP glucuronosyltransferase family 2 member B7)
- UGT3A1 (UDP glycosyltransferase family 3 member A1)
- UGT3A2 (UDP glycosyltransferase family 3 member A2)
- XXYLT1 (xyloside xylosyltransferase 1)
